Empyema
Homo sapiens, Enrichr library DisGeNET

Set type: genes associated with a disease
Resource: https://www.disgenet.org

Genes (15):
- SERPINB6 (serpin family B member 6)
- CAT (catalase)
- CSF2 (colony stimulating factor 2)
- VEGFA (vascular endothelial growth factor A)
- TMEM131 (transmembrane protein 131)
- BAK1 (BCL2 antagonist/killer 1)
- HACD1 (3-hydroxyacyl-CoA dehydratase 1)
- LNPEP (leucyl and cystinyl aminopeptidase)
- CAP1 (cyclase associated actin cytoskeleton regulatory protein 1)
- SORBS1 (sorbin and SH3 domain containing 1)
- NFKBIA (NFKB inhibitor alpha)
- NFKBIE (NFKB inhibitor epsilon)
- BRD4 (bromodomain containing 4)
- CTAA1 (cataract, anterior polar 1)
- CSF3 (colony stimulating factor 3)
